GO term: division septum site selection
Species: Pseudomonas aeruginosa PAO1
Database: Gene Ontology annotations
Description: The process of marking the site where a division septum will form.
Identifier: GO:0000918
Synonyms: selection of site for barrier cell septum biosynthesis; selection of site for barrier cell septum formation; selection of site for division septum formation; septum positioning
Parent terms: is a cytokinetic process; part of division septum assembly
Aspect: biological process
Evidence codes: IBA biological aspect of ancestor

Genes annotated directly (2):
- minE (cell division topological specificity factor MinE): involved in, IBA
- minC (septum formation inhibitor): involved in, IBA
